Coat protein complex i (COPI)
Drosophila melanogaster, FlyBase gene groups

Identifier: FBgg0000087
Parent terms: subgroup of Intracellular transport coat, scaffold and adaptor proteins (ITCSAP)

Members (7):
alphaCOP, beta'COP, betaCOP, deltaCOP, epsilonCOP, gammaCOP, zetaCOP
